GO term: protein-malonyllysine demalonylase activity
Species: Canis lupus familiaris
Database: Gene Ontology annotations
Description: Catalysis of the reaction: N(6)-malonyl-L-lysyl-[protein] + NAD+ + H2O = 2''-O-malonyl-ADP-D-ribose + nicotinamide + L-lysyl-[protein].
Identifier: GO:0036054
Synonyms: peptidyl-malonyllysine demalonylase activity; protein lysine demalonylation activity; protein malonyl lysine demalonylation activity
Parent terms: is a hydrolase activity, acting on carbon-nitrogen (but not peptide) bonds, in linear amides; is a catalytic activity, acting on a protein
Aspect: molecular function
Evidence codes: IEA electronic annotation; ISS sequence or structural similarity

Genes annotated directly (1):
- SIRT5 (sirtuin 5): enables, IEA; ISS
